Organism: Drosophila melanogaster
Source: Alliance of Genome Resources curated wild-type expression (part 1 of 2)

Genes expressed here (526):
- ms(2)29F: (wandering third instar larval stage, in situ reporter)
- Syx4: (embryonic stage 13, RNA in situ) PMID:19519879
- Nep4: (third instar larval stage, RNA in situ) PMID:19880729; (larval stage, western) PMID:19880729
- Oct-TyrR: (third instar larval stage, RT-PCR) PMID:25743690
- RhoGEF2: (embryonic stage, in situ reporter)
- Dgkepsilon: (third instar larval stage, RNA in situ) PMID:11336805
- l(2)04884: (wandering third instar larval stage, in situ reporter); (embryonic stage, in situ reporter)
- l(3)08126: (wandering third instar larval stage, in situ reporter)
- aft: (embryonic stage 7, immunohistochemistry) PMID:10068643; (late extended germ band stage, immunohistochemistry) PMID:10068643; 16 more
- ATP7: (first instar larval stage, in situ reporter) PMID:18321764
- l(3)mbt: (embryonic stage 16, RNA in situ) PMID:8555106; (first instar larval stage, RNA in situ) PMID:8555106; 2 more
- dati: (third instar larval stage, immunohistochemistry) PMID:25291190
- fz: (third instar larval stage, RNA in situ) PMID:7923941
- Rab18: (third instar larval stage, in situ reporter) PMID:22000105
- pnt: (larval stage, RT-PCR) PMID:25285447
- Lk6: (third instar larval stage, in situ reporter)
- pdm2: (embryonic stage 16, in situ reporter) PMID:23063363; (larval stage, in situ reporter) PMID:27126188
- l(2)00297: (wandering third instar larval stage, in situ reporter)
- dsx (doublesex): (third instar larval stage, in situ reporter) PMID:20305646
- Vha100-1: (larval stage, RNA in situ) PMID:15855386
- wgn: (third instar larval stage, western) PMID:23544124; (third instar larval stage, RT-PCR) PMID:22153373
- twf: (wandering third instar larval stage, western) PMID:21900504; (larval stage, immunohistochemistry) PMID:20410372
- Cul2: (third instar larval stage, in situ reporter) PMID:21869472
- stj: (embryonic stage 17, RNA in situ) PMID:18391075; (embryonic stage 16, RNA in situ) PMID:18391075; 1 more
- Nna1: (third instar larval stage, in situ reporter) PMID:20620870
- how (held out wings): (larval stage, in situ reporter) PMID:12672020
- Apc2: (third instar larval stage, immunohistochemistry) PMID:10491393
- dap: (wandering third instar larval stage, in situ reporter)
- eIF4A: (third instar larval stage, in situ reporter) PMID:17888422
- Dyb: (embryonic stage 16, RNA in situ) PMID:15161095
- Dcp-1: (wandering third instar larval stage, in situ reporter)
- Rab21: (third instar larval stage, in situ reporter) PMID:22000105
- Wee1: (first instar larval stage, RNA in situ) PMID:8573790
- sNPF: (third instar larval stage, immunohistochemistry) PMID:19619547; (larval stage, immunohistochemistry) PMID:15385546; 1 more
- kat-60L1: (third instar larval stage, RT-PCR) PMID:22915107
- Arl2: (third instar larval stage, RT-PCR) PMID:26953351
- vvl: (wandering third instar larval stage, in situ reporter) PMID:22174086; (larval stage, immunohistochemistry) PMID:20457811; 1 more
- crc: (wandering third instar larval stage, RNA in situ) PMID:10924469
- pros: (wandering third instar larval stage, in situ reporter)
- fw: (first instar larval stage, northern) PMID:9006078; (second instar larval stage, immunohistochemistry) PMID:9006078; 4 more
- futsch: (third instar larval stage, in situ reporter) PMID:19602393
- RabX1: (third instar larval stage, in situ reporter) PMID:22000105
- Rab35: (third instar larval stage, in situ reporter) PMID:22000105
- Lgr3: (second instar larval stage, in situ reporter) PMID:26884206; (early third instar larval stage, transcript expression) PMID:26884206; 4 more
- NFAT: (third instar larval stage, RNA in situ) PMID:21185939; (third instar larval stage, western) PMID:21185939
- Cndp2: (third instar larval stage, western) PMID:30885138
- cuc: (wandering third instar larval stage, in situ reporter)
- mGluR: (third instar larval stage, immunohistochemistry) PMID:11536189
- Rab39: (third instar larval stage, in situ reporter) PMID:22000105
- dock: (embryonic stage, in situ reporter)
- odd: (late embryonic stage, RNA in situ) PMID:8878683
- tok: (third instar larval stage, northern) PMID:8536976
- jar: (larval stage, protein expression) PMID:1429838
- dlg1 (discs large 1): (embryonic stage 16, immunohistochemistry) PMID:18501681; (embryonic stage 15, immunohistochemistry) PMID:18501681; 2 more
- gogo: (third instar larval stage, RNA in situ) PMID:18341990
- Mgstl: (third instar larval stage, in situ reporter) PMID:12324946
- Sap47: (third instar larval stage, immunohistochemistry) PMID:21368063; (third instar larval stage, western) PMID:21368063
- l(3)rQ303: (wandering third instar larval stage, in situ reporter)
- SKIP: (embryonic stage 16, RNA in situ) PMID:19463952
- lilli: (embryonic stage, in situ reporter)
- bi (bifid): (embryonic stage 16, in situ reporter) PMID:23063363; (third instar larval stage, RNA in situ) PMID:1741374
- kis: (embryonic stage, in situ reporter)
- Wbp2: (third instar larval stage, immunohistochemistry) PMID:21311569
- Dg: (embryonic stage 13, RNA in situ) PMID:15161095; (embryonic stage 14, RNA in situ) PMID:15161095; 2 more
- polo: (larval stage, northern) PMID:1660828
- Idgf2: (third instar larval stage, transcript expression) PMID:9847235
- Daxx: (third instar larval stage, RNA in situ) PMID:17933869
- norpA: (embryonic stage 16, in situ reporter) PMID:23063363
- bon: (third instar larval stage, in situ reporter)
- Fas2: (third instar larval stage, immunohistochemistry) PMID:17070515
- lt: (third instar larval stage, RNA in situ) PMID:9649533; (larval stage, northern) PMID:2111263
- Seipin: (larval stage, RT-PCR) PMID:21533227
- ms(2)42D: (wandering third instar larval stage, in situ reporter)
- spd-2: (larval stage, immunohistochemistry) PMID:17919907
- Dscam1: (embryonic stage 16, immunohistochemistry) PMID:36454543; (embryonic stage 17, immunohistochemistry) PMID:36454543
- Rab23: (third instar larval stage, in situ reporter) PMID:22000105
- hbn: (embryonic stage 17, RNA in situ) PMID:10940637; (embryonic stage 15, RNA in situ) PMID:10940637; 2 more
- Art4: (third instar larval stage, in situ reporter) PMID:17459088
- rho-5: (embryonic stage 14, RNA in situ) PMID:21439629
- mim: (third instar larval stage, in situ reporter) PMID:36067766
- Rab14: (third instar larval stage, in situ reporter) PMID:22000105
- promL: (larval stage, in situ reporter) PMID:30307770
- tws (twins): (third instar larval stage, in situ reporter) PMID:26102525
- zfh1: (wandering third instar larval stage, in situ reporter)
- grh: (wandering third instar larval stage, in situ reporter) PMID:22174086
- PMCA: (third instar larval stage, western) PMID:17122054
- rod: (third instar larval stage, western) PMID:10523511; (larval stage, western) PMID:10523511
- cv-c: (third instar larval stage, RNA in situ) PMID:21228159
- eEF1alpha1: (wandering third instar larval stage, in situ reporter)
- GramD1B: (third instar larval stage, RT-PCR) PMID:28257485
- ChAT: (larval stage, immunohistochemistry) PMID:21525293
- amon: (first instar larval stage, northern) PMID:10436051; (second instar larval stage, northern) PMID:10436051
- uri (unconventional prefoldin RPB5 interactor): (larval stage, RNA in situ) PMID:18412953
- Cip4: (embryonic stage 13, immunohistochemistry) PMID:20554864; (embryonic stage 16, immunohistochemistry) PMID:20554864
- ms(3)98B: (embryonic stage, in situ reporter); (wandering third instar larval stage, in situ reporter)
- GABPI (beta4GalNAcTB pilot): (larval stage, RNA in situ) PMID:18719403
- TyrRII: (third instar larval stage, in situ reporter) PMID:25743690; (third instar larval stage, RT-PCR) PMID:25743690
- caz: (larval stage, in situ reporter) PMID:21881207
- TBPH: (larval stage, immunohistochemistry) PMID:19379745
- chn: (wandering third instar larval stage, in situ reporter)
- babo: (third instar larval stage, RT-PCR) PMID:19766717
- VGAT: (larval stage, immunohistochemistry) PMID:20435823
- fzr: (third instar larval stage, in situ reporter) PMID:18430931
- Sp1: (larval stage, RNA in situ) PMID:10559487
- Sema1a: (late third instar larval stage, immunohistochemistry) PMID:12436113
- Alk: (third instar larval stage, immunohistochemistry) PMID:21949657; (third instar larval stage, in situ reporter) PMID:21949657
- Hexim: (third instar larval stage, immunohistochemistry) PMID:22379134
- PolE4: (third instar larval stage, in situ reporter) PMID:19150446
- dsf (dissatisfaction): (larval stage, northern) PMID:9883729
- mir-980: (third instar larval stage, RNA in situ) PMID:23107381
- l(3)10585: (wandering third instar larval stage, in situ reporter)
- Ppt1: (larval stage, RNA in situ) PMID:18719403
- PIG-T: (third instar larval stage, in situ reporter) PMID:12324946
- VGlut: (wandering third instar larval stage, immunohistochemistry) PMID:18302156
- Ras85D: (third instar larval stage, RNA in situ) PMID:3097510
- Rab1: (third instar larval stage, in situ reporter) PMID:22000105
- per (period): (larval stage, in situ reporter) PMID:9254686
- Pp2A-29B: (third instar larval stage, RNA in situ) PMID:1320961
- Ilp3: (third instar larval stage, RNA in situ) PMID:11250149
- Kr-h1: (prepupal stage P1, northern) PMID:10772791
- rngo: (larval stage, immunohistochemistry) PMID:21444692
- Apt1: (larval stage, RNA in situ) PMID:18719403
- ct: (wandering third instar larval stage, in situ reporter) PMID:22174086; (third instar larval stage, in situ reporter) PMID:7789769
- Oamb: (third instar larval stage, RT-PCR) PMID:25743690
- AP-2alpha: (wandering third instar larval stage, in situ reporter)
- Kap3: (first instar larval stage, RNA in situ) PMID:12381871
- tup: (larval stage, in situ reporter) PMID:36546531
- Rnp4F: (embryonic stage 14, RNA in situ) PMID:17582706
- zip: (wandering third instar larval stage, in situ reporter)
- Plc21C: (larval stage, RNA in situ) PMID:2061323
- spg: (embryonic stage 16, RNA in situ) PMID:21283588
- JhI-21: (third instar larval stage, in situ reporter) PMID:26805723
- MEP-1 (MEP-1): (larval stage, protein expression) PMID:19165147
- Dpy-30L1: (larval stage, in situ reporter) PMID:18588663
- klar: (third instar larval stage, immunohistochemistry) PMID:23457459
- Adf1 (Adh transcription factor 1): (larval stage, western) PMID:23864680
- Dronc: (third instar larval stage, northern) PMID:10200258
- pbl: (embryonic stage 16, immunohistochemistry) PMID:10640710
- Egfr: (larval stage, northern) PMID:2443332; (larval stage, RNA in situ) PMID:3093080
- Nup154: (larval stage, northern) PMID:10511559
- Rnmt: (wandering third instar larval stage, in situ reporter)
- nAChRalpha1: (larval stage, RNA in situ) PMID:14505573
- mir-315: (embryonic stage 13, RNA in situ) PMID:16330759
- TyrR: (third instar larval stage, RT-PCR) PMID:25743690
- lig: (late third instar larval stage, in situ reporter) PMID:14668197; (late third instar larval stage, immunohistochemistry) PMID:14668197
- U2af38: (wandering third instar larval stage, in situ reporter)
- Ide: (third instar larval stage, in situ reporter) PMID:24430872
- mir-285: (third instar larval stage, RNA in situ) PMID:28265104
- psidin: (prepupal stage P3, RNA in situ) PMID:23152593
- Zif: (third instar larval stage, immunohistochemistry) PMID:21074726
- wrapper: (third instar larval stage, RNA in situ) PMID:9856456; (third instar larval stage, immunohistochemistry) PMID:9856456
- stai: (third instar larval stage, western) PMID:22016536
- sob (sister of odd and bowl): (late embryonic stage, RNA in situ) PMID:8878683
- spi: (wandering third instar larval stage, in situ reporter); (embryonic stage, in situ reporter)
- retn: (larval stage, immunohistochemistry) PMID:12141428
- Irk1: (third instar larval stage, RNA in situ) PMID:12128223
- mir-13b-1 (mir-13b-1 stem loop): (embryonic stage 13, RNA in situ) PMID:16330759
- Taf10: (embryonic stage 17, immunohistochemistry) PMID:10669741; (embryonic stage 16, immunohistochemistry) PMID:10669741
- cdm: (third instar larval stage, in situ reporter) PMID:19403829
- ds: (embryonic stage, in situ reporter)
- l(2)gl: (larval stage, protein expression) PMID:12222562; (third instar larval stage, in situ reporter) PMID:26102525
- Eaat1 (Excitatory amino acid transporter 1): (third instar larval stage, northern) PMID:9989583
- l(2)00064: (wandering third instar larval stage, in situ reporter); (embryonic stage, in situ reporter)
- jumu: (larval stage, immunohistochemistry) PMID:19301136
- Hr51: (embryonic stage, RNA in situ) PMID:19097190; (third instar larval stage, RNA in situ) PMID:19097190
- Dys (Dystrophin): (third instar larval stage, RNA in situ) PMID:17543506; (third instar larval stage, RNA in situ) PMID:16399704; 1 more
- CG3119: (larval stage, RNA in situ) PMID:18985719
- Rx (Retinal Homeobox): (embryonic stage 13, immunohistochemistry) PMID:17070515; (third instar larval stage, immunohistochemistry) PMID:12871701; 2 more
- caps: (wandering third instar larval stage, in situ reporter)
- Rab2: (third instar larval stage, in situ reporter) PMID:22000105
- nerfin-1: (third instar larval stage, in situ reporter) PMID:19056518
- Appl (beta amyloid protein precursor-like): (larval stage, protein expression) PMID:2125311; (larval stage, immunohistochemistry) PMID:2125311; 1 more
- l(2)05327b: (wandering third instar larval stage, in situ reporter)
- Ten-a: (embryonic stage 16, immunohistochemistry) PMID:12175511; (embryonic stage 17, immunohistochemistry) PMID:12175511; 2 more
- Idgf1: (third instar larval stage, transcript expression) PMID:9847235
- nSyb: (late third instar larval stage, in situ reporter) PMID:26441350
- OSCP1: (third instar larval stage, immunohistochemistry) PMID:24939707
- Myb (Myb oncogene-like): (third instar larval stage, RNA in situ) PMID:8943042
- l(2)03105: (embryonic stage, in situ reporter); (wandering third instar larval stage, in situ reporter)
- emc: (embryonic stage 14, RNA in situ) PMID:19519879
- C1GalTA: (embryonic stage 16, RNA in situ) PMID:18985719; (third instar larval stage, RNA in situ) PMID:18985719
- en: (third instar larval stage, in situ reporter)
- Dop2R: (third instar larval stage, immunohistochemistry) PMID:17443795
- l(3)05057: (wandering third instar larval stage, in situ reporter)
- vg (vestigial): (third instar larval stage, RT-PCR) PMID:8628252
- MAGE: (third instar larval stage, immunohistochemistry) PMID:18479827
- Rpt2: (third instar larval stage, RNA in situ) PMID:16410550
- Eip63F-1: (larval stage, RNA in situ) PMID:7671827
- disco: (third instar larval stage, in situ reporter) PMID:7781904; (third instar larval stage, immunohistochemistry) PMID:1901263; 1 more
- hang: (third instar larval stage, in situ reporter) PMID:12324946
- Rbp6: (third instar larval stage, RNA in situ) PMID:23209605; (third instar larval stage, immunohistochemistry) PMID:23209605
- plum: (third instar larval stage, immunohistochemistry) PMID:23664613
- Vmat: (third instar larval stage, immunohistochemistry) PMID:15849736
- Hr38: (third instar larval stage, RT-PCR) PMID:21084378
- Kr (Kruppel): (embryonic stage 16, immunohistochemistry) PMID:2114978; (embryonic stage 17, immunohistochemistry) PMID:2114978
- dpp (decapentaplegic): (third instar larval stage, in situ reporter) PMID:1908769; (embryonic stage, in situ reporter); 1 more
- mir-956: (third instar larval stage, RNA in situ) PMID:23107381
- Rab30: (third instar larval stage, in situ reporter) PMID:22844416
- Mps1: (third instar larval stage, western) PMID:23187806
- clu: (third instar larval stage, immunohistochemistry) PMID:23342118
- mira: (third instar larval stage, immunohistochemistry) PMID:18479827
- l(2)10425 (lethal (2) 10425): (wandering third instar larval stage, in situ reporter)
- gbb: (larval stage, western) PMID:25453556
- RapGAP1: (third instar larval stage, in situ reporter) PMID:12324946; (third instar larval stage, in situ reporter) PMID:19602393
- NPF (neuropeptide F): (third instar larval stage, in situ reporter) PMID:18205208
- Ndg (Nidogen): (embryonic stage 16, immunohistochemistry) PMID:30567930
- sNPF-R: (larval stage, immunohistochemistry) PMID:18344986
- for (foraging): (third instar larval stage, in situ reporter) PMID:30303018
- p38b: (larval stage, RNA in situ) PMID:22014527
- IA-2: (third instar larval stage, RNA in situ) PMID:18634898; (first instar larval stage, RNA in situ) PMID:18634898
- HDAC3: (larval stage, RNA in situ) PMID:18454196
- loco: (third instar larval stage, in situ reporter) PMID:18430931
- Drep2: (larval stage, immunohistochemistry) PMID:25392983
- AstA: (third instar larval stage, immunohistochemistry) PMID:15626507
- vtd: (third instar larval stage, northern) PMID:10854781
- Rab3-GEF: (third instar larval stage, immunohistochemistry) PMID:27022630
- gl: (third instar larval stage, in situ reporter) PMID:2010085; (embryonic stage 16, in situ reporter) PMID:2010085; 3 more
- NAT1: (third instar larval stage, RNA in situ) PMID:17716306
- poe: (wandering third instar larval stage, in situ reporter)
- egh: (third instar larval stage, in situ reporter) PMID:16979554
- sqz: (wandering third instar larval stage, in situ reporter) PMID:22174086
- mts: (wandering third instar larval stage, in situ reporter); (third instar larval stage, RNA in situ) PMID:1320961
- awd: (third instar larval stage, in situ reporter) PMID:8393813; (pupal stage, in situ reporter) PMID:8393813
- Ilp2: (third instar larval stage, RNA in situ) PMID:11250149; (third instar larval stage, RT-PCR) PMID:21572965
- Swim: (larval stage, RT-PCR) PMID:22203956
- 5-HT7: (wandering third instar larval stage, in situ reporter) PMID:21674056
- Rab6: (third instar larval stage, in situ reporter) PMID:22000105
- Nf1: (third instar larval stage, immunohistochemistry) PMID:21949657
- Trl: (third instar larval stage, immunohistochemistry) PMID:28058687
- Orct: (embryonic stage, in situ reporter)
- Rab5: (third instar larval stage, in situ reporter) PMID:22000105
- twit: (third instar larval stage, RNA in situ) PMID:22467519; (third instar larval stage, RNA in situ) PMID:20652954; 1 more
- Decay: (third instar larval stage, northern) PMID:10521468
- whd: (larval stage, RT-PCR) PMID:20061394
- p120ctn: (larval stage, immunohistochemistry) PMID:12551951
- SPARC (Secreted protein, acidic, cysteine-rich): (embryonic stage 17, immunohistochemistry) PMID:18445681; (embryonic stage 15, immunohistochemistry) PMID:18445681; 2 more
- GABA-B-R1: (embryonic stage 17, RNA in situ) PMID:11168554; (embryonic stage 14, RNA in situ) PMID:11168554; 2 more
- tim: (larval stage, in situ reporter) PMID:9845369
- Idgf4 (Imaginal disc growth factor 4): (third instar larval stage, transcript expression) PMID:9847235
- ReepA (Receptor expression enhancing protein A): (third instar larval stage, immunohistochemistry) PMID:25096240
- nonA: (late third instar larval stage, immunohistochemistry) PMID:1740687
- Bka: (wandering third instar larval stage, in situ reporter)
- bun: (wandering third instar larval stage, in situ reporter)
- crp: (wandering third instar larval stage, in situ reporter)
- l(3)02104: (wandering third instar larval stage, in situ reporter)
- Cyp4g15: (third instar larval stage, RNA in situ) PMID:19289821
- Lim1: (embryonic stage 16, immunohistochemistry) PMID:10534618; (larval stage, immunohistochemistry) PMID:10534618; 1 more
- Ada3: (third instar larval stage, RNA in situ) PMID:17967867
- sv: (larval stage, RNA in situ) PMID:9284046
- Nacalpha: (embryonic stage, in situ reporter)
- Npc2a: (third instar larval stage, RNA in situ) PMID:17804599
- mir-124: (embryonic stage 13, RNA in situ) PMID:16330759; (third instar larval stage, in situ reporter) PMID:22378639
- Phm (Peptidylglycine-alpha-hydroxylating monooxygenase): (third instar larval stage, in situ reporter) PMID:17967878; (wandering third instar larval stage, in situ reporter) PMID:19757495
- Scgbeta: (embryonic stage 15, RNA in situ) PMID:15161095; (embryonic stage 14, RNA in situ) PMID:15161095; 1 more
- tutl: (third instar larval stage, RNA in situ) PMID:19686588
- sktl: (third instar larval stage, RNA in situ) PMID:9832529
- Rab3: (third instar larval stage, RT-PCR) PMID:28257485; (third instar larval stage, in situ reporter) PMID:22000105
- abd-A: (third instar larval stage, in situ reporter) PMID:7600985
- Sec61beta: (wandering third instar larval stage, in situ reporter)
- jhamt: (third instar larval stage, RT-PCR) PMID:18549957
- ken: (wandering third instar larval stage, in situ reporter)
- Rcd-1r: (wandering third instar larval stage, in situ reporter)
- l(2)08307a: (wandering third instar larval stage, in situ reporter)
- CG4483: (larval stage, RNA in situ) PMID:18719403
- Ip6k: (third instar larval stage, in situ reporter)
- unc-13: (third instar larval stage, immunohistochemistry) PMID:12532395
- robo2: (embryonic stage 16, immunohistochemistry) PMID:18250318
- EndoGI: (larval stage, immunohistochemistry) PMID:21055464
- Vha16-1: (third instar larval stage, western) PMID:11206329; (larval stage, immunohistochemistry) PMID:11206329
- Lamtor3: (larval stage, RNA in situ) PMID:18823331
- neb: (larval stage, northern) PMID:9396743
- blp: (embryonic stage 15, in situ reporter) PMID:11179663; (embryonic stage 17, in situ reporter) PMID:11179663; 3 more
- sud1: (third instar larval stage, RT-PCR) PMID:24550463
- Sik2 (Salt-inducible kinase 2): (third instar larval stage, RT-PCR) PMID:21127058
- Ir21a (Ionotropic receptor 21a): (larval stage, in situ reporter) PMID:27126188
- elav: (third instar larval stage, RNA in situ) PMID:3127258; (third instar larval stage, immunohistochemistry) PMID:1716300; 2 more
- nsl1: (wandering third instar larval stage, in situ reporter)

Structure: larval brain
Supraesophageal ganglion of the late embryo or larva, consisting of the protocerebrum, deutocerebrum and tritocerebrum (Urbach and Technau, 2003; Li et al., 2014; Crews, 2019).
Identifier: FBbt:00001920
Synonyms: embryonic/larval brain; embryonic/larval SPG; embryonic/larval supraesophageal complex; embryonic/larval supraesophageal ganglion; larval cerebral ganglion; larval SPG
Parent terms: is a supraesophageal ganglion; is a brain; is a anterior ectoderm derivative; part of larval head; part of larval central nervous system
Child terms with annotated genes: larval brain A-subperineurial glial cell (1); embryonic/larval antennal lobe tract (1); larval antennal lobe projection neuron (1); larval antennal lobe local neuron (2); larval visual projection interneuron (6); larval brain neuropil glial cell (5); larval central brain (141); larval Kenyon cell (1); larval supraesophageal zone (340); cell body rind of larval brain (10)
